Organism: Homo sapiens
Source: Harmonizome dataset DisGeNET Gene-Disease Associations
Set type: disease
Association: gene-disease associations curated from genetic association studies
Measurement: genetic association by data aggregation from genome-wide association and other genetic association studies

Genes (31):
- IDH1 (isocitrate dehydrogenase (NADP(+)) 1)
- SRY (sex determining region Y)
- CLDN7 (claudin 7)
- CD276 (CD276 molecule)
- POU1F1 (POU class 1 homeobox 1)
- GHR (growth hormone receptor)
- HSD11B1 (hydroxysteroid 11-beta dehydrogenase 1)
- IL6 (interleukin 6)
- MAP2K7 (mitogen-activated protein kinase kinase 7)
- GH1 (growth hormone 1)
- SOX9 (SRY-box transcription factor 9)
- KDR (kinase insert domain receptor)
- POMC (proopiomelanocortin)
- PROP1 (PROP paired-like homeobox 1)
- EPCAM (epithelial cell adhesion molecule)
- PTCH1 (patched 1)
- SHH (sonic hedgehog signaling molecule)
- PGR (progesterone receptor)
- GDE1 (glycerophosphodiester phosphodiesterase 1)
- CTNNB1 (catenin beta 1)
- MC4R (melanocortin 4 receptor)
- ALB (albumin)
- LYPD4 (LY6/PLAUR domain containing 4)
- HIF1A (hypoxia inducible factor 1 subunit alpha)
- CLDN1 (claudin 1)
- BRAF (B-Raf proto-oncogene, serine/threonine kinase)
- SMO (smoothened, frizzled class receptor)
- POSTN (periostin)
- ACP1 (acid phosphatase 1)
- VEGFA (vascular endothelial growth factor A)
- CD274 (CD274 molecule)

Gene list: Adult Craniopharyngioma
Link: https://www.disgenet.org/browser/0/1/0/C0278875
